autosomal dominant intellectual developmental disorder 29
Homo sapiens, DISEASES (Jensen lab), knowledge channel; confidence from 1 to 5

An autosomal dominant intellectual developmental disorder that has material basis in an autosomal dominant mutation of the SETBP1 gene on chromosome 18q12.3.

Identifier: DOID:0070059
Synonyms: autosomal dominant mental retardation 29; autosomal dominant non-syndromic intellectual disability 29; intellectual disability, autosomal dominant 29; MRD29
Parent terms: is a autosomal dominant intellectual developmental disorder

Genes annotated directly (1):
- SETBP1 (SET binding protein 1): confidence 5, MedlinePlus
